Organism: Homo sapiens
Source: Harmonizome dataset PFOCR Pathway Figure Associations 2023
Set type: pathway

Genes (14):
TLR2, JAK2, CFLAR, CASP4, BCL3, TNFSF10, FAS, TNF, LMNA, CXCL11, NFKB2, SOCS3, TRAF2, RELA

Gene set: PMC2383880__F7
A logic-based diagram of signalling pathways central to macrophage activation. (Pathway Figure Optical Character Recognition, )
Study: PMC2383880
Link: https://pfocr.wikipathways.org/figures/PMC2383880__F7.html
